optic vesicle
Danio rerio, FishEnrichr library Anatomy GeneRIF Predicted zscore

Set type: genes predicted for the term from their co-expression with genes already linked to it

Genes (38):
dld, frem1b, bmp3, cdx4, crabp2a, fgfr1a, gli1, wnt5b, sox11b, sae1, slc2a10, fzd7b, ptch2, yap1, vangl2, gli2a, ddx39ab, apela, greb1, fbl, her7, dvl2, lamb1a, smarca4a, sulf1,
gli2b, etv4, ccnd1, etv5b, fbn3, sox10, hoxb1a, rac1a, smo, ihhb, tbxta, alcamb, chd7
